Relations of Homo sapiens ANKRD13B in curated interaction databases, through Pathway Commons

ANKRD13B interacts with BOD1L1 (IntAct/BioGRID) [PMID 26496610]; EGFR (BioGRID) [PMID 22298428]; GNAI3 (IntAct/BioGRID) [PMID 26186194, 28514442, 33961781]; HDAC1 (IntAct/BioGRID) [PMID 26496610]; PSMD4 (BioGRID) [PMID 26344197]; RNF11 (BioGRID) [PMID 31985874]; RPLP1 (IntAct/BioGRID/HPRD) [PMID 16169070]; UBC (BioGRID) [PMID 22298428, 28190767]; VCP (BioGRID) [PMID 26797118].